# neural retina (part 3 of 3)

Organism: Mus musculus
Source: Alliance of Genome Resources curated wild-type expression
Aspect: anatomical structure
Further genes annotated only to more specific terms: 1304

Genes expressed here, continued:
- Mmgt1: (TS23, RNA in situ) PMID:21267068
- Coxfa4: (TS23, RNA in situ) PMID:21267068
- Zic2: (TS23, immunohistochemistry) PMID:18417618; (TS21, immunohistochemistry) PMID:13678579; 5 more
- Orai2 (ORAI calcium release-activated calcium modulator 2): (TS23, RNA in situ) PMID:21267068
- Nav1: (TS23, RNA in situ) PMID:21267068
- Fus: (TS23, RNA in situ) PMID:12950080
- Eya1: (TS20, RNA in situ) PMID:9006082; (TS19, RNA in situ) PMID:9006082; 1 more
- Samd14: (TS23, RNA in situ) PMID:21267068
- Trim24: (TS27, RNA in situ) PMID:10525195
- Olfml2b: (TS23, RNA in situ) PMID:21267068
- Rab11fip4: (TS23, RNA in situ) PMID:21267068
- Kif1a: (TS23, RNA in situ) PMID:21267068
- Snhg11: (TS23, RNA in situ) PMID:21267068
- Oprl1: (TS23, RNA in situ) PMID:21267068
- Lancl2: (TS23, RNA in situ) PMID:21267068
- Kidins220: (TS23, RNA in situ) PMID:21267068
- Asf1b (anti-silencing function 1B histone chaperone): (TS23, RNA in situ) PMID:21267068
- Herc1 (HECT and RLD domain containing E3 ubiquitin protein ligase family member 1): (TS23, RNA in situ) PMID:21267068
- Rnu11: (TS20, RNA in situ) PMID:25492806; (TS22, RNA in situ) PMID:25492806
- Crabp2: (TS23, RNA in situ) PMID:21267068
- Slk: (TS22, knock-in reporter) PMID:24868594
- Kcnh6 (potassium voltage-gated channel, subfamily H (eag-related), member 6): (TS28, RNase protection) PMID:14643686
- Kif5c: (TS23, RNA in situ) PMID:21267068
- Sort1: (TS24, RNA in situ) PMID:10064893
- Tmem44: (TS23, RNA in situ) PMID:21267068
- Kcnj14: (TS23, RNA in situ) PMID:21267068
- Tes: (TS23, RNA in situ) PMID:14516664; (TS23, RNA in situ) PMID:21267068
- Mcm5: (TS20, RNA in situ) PMID:18270576; (TS27, RNA in situ) PMID:18270576; 1 more
- Enox2: (TS23, RNA in situ) PMID:21267068
- Rundc3a: (TS23, RNA in situ) PMID:21267068
- Hspa4l: (TS23, RNA in situ) PMID:21267068
- Elavl4: (TS20, immunohistochemistry) PMID:19544586; (TS22, immunohistochemistry) PMID:18816825
- Kitl: (TS23, RNA in situ) PMID:21267068
- Fat3: (TS25, immunohistochemistry) PMID:17131403
- Strap (serine/threonine kinase receptor associated protein): (TS23, RNA in situ) PMID:21267068
- Onecut3: (TS23, RNA in situ) PMID:21267068
- Ncan: (TS23, RNA in situ) PMID:21267068
- Sorcs1: (TS23, RNA in situ) PMID:21267068; (TS24, RNA in situ) PMID:11201086
- Gng3: (TS23, RNA in situ) PMID:21267068
- Syngr3: (TS23, RNA in situ) PMID:21267068
- Nhlh1: (TS23, RNA in situ) PMID:21267068; (TS22, RNA in situ) PMID:14623245; 2 more
- Krt2: (TS23, RNA in situ) PMID:21267068
- Ccdc184: (TS23, RNA in situ) PMID:21267068
- Washc5: (TS23, RNA in situ) PMID:21267068
- Smdt1: (TS23, RNA in situ) PMID:21267068
- Exd2: (TS23, RNA in situ) PMID:21267068
- Adam17: (TS28, immunohistochemistry) PMID:27224017
- Shmt2: (TS23, RNA in situ) PMID:21267068
- Dcun1d4: (TS23, RNA in situ) PMID:21267068
- Slitrk5: (TS26, RNA in situ) PMID:19924824
- Got1: (TS23, RNA in situ) PMID:21267068
- Slc4a10: (TS26, RNA in situ) PMID:15567717
- Wdr7: (TS23, RNA in situ) PMID:21267068
- Cfap90 (cilia and flagella associated protein 90): (TS23, RNA in situ) PMID:21267068
- Bsg: (TS27, immunohistochemistry) PMID:15037112; (TS23, immunohistochemistry) PMID:20369361
- Sema4g: (TS23, RNA in situ) PMID:21267068
- Rnf38: (TS23, RNA in situ) PMID:21267068
- Scg3: (TS23, RNA in situ) PMID:21267068
- Rps6kl1 (ribosomal protein S6 kinase-like 1): (TS23, RNA in situ) PMID:21267068
- Uhrf1 (ubiquitin-like, containing PHD and RING finger domains, 1): (TS23, RNA in situ) PMID:21267068
- Zmiz2: (TS23, RNA in situ) PMID:21267068
- Csn1s2a: (TS23, RNA in situ) PMID:21267068
- Pak1: (TS23, RNA in situ) PMID:21267068
- Ctnnd2: (TS23, RNA in situ) PMID:21267068
- Shtn1: (TS23, RNA in situ) PMID:21267068
- Sema3a: (TS24, RNA in situ) PMID:9204478; (TS23, RNA in situ) PMID:9204478
- Cyp51: (TS23, RNA in situ) PMID:21267068
- L1cam: (TS21, immunohistochemistry) PMID:8071656; (TS21, immunohistochemistry) PMID:35191836; 3 more
- Pink1: (TS23, RNA in situ) PMID:21267068
- Prokr1: (TS23, RNA in situ) PMID:21267068
- Hdac2: (TS21, RNA in situ) PMID:21856776
- Pla2g7 (phospholipase A2, group VII (platelet-activating factor acetylhydrolase, plasma)): (TS23, RNA in situ) PMID:21267068
- Mapre2: (TS23, RNA in situ) PMID:21267068
- Tppp3: (TS23, RNA in situ) PMID:21267068
- Dll3: (TS25, RNA in situ) PMID:19191219; (TS22, RNA in situ) PMID:19191219; 1 more
- Gfi1: (TS22, RNA in situ) PMID:14623245
- Meis2: (TS25, immunohistochemistry) PMID:17729288
- Rimklb: (TS23, RNA in situ) PMID:21267068
- Mab21l2: (TS17, RNA in situ) PMID:24906020
- Sox9: (TS28, immunohistochemistry) PMID:32994318; (TS23, immunohistochemistry) PMID:27616714; 1 more
- Pde1b: (TS23, RNA in situ) PMID:21267068
- Usp22: (TS23, RNA in situ) PMID:21267068
- Dync1h1: (TS23, RNA in situ) PMID:21267068
- Slitrk3 (SLIT and NTRK-like family, member 3): (TS26, RNA in situ) PMID:19924824
- Tcf7l1: (TS24, RNA in situ) PMID:18270576; (TS27, RNA in situ) PMID:18270576; 1 more
- Zeb2: (TS24, RNA in situ) PMID:15006694
- Psd4: (TS23, RNA in situ) PMID:21267068
- Clk3: (TS23, RNA in situ) PMID:21267068
- Hmga1b: (TS23, RNA in situ) PMID:21267068
- Ihh: (TS23, RNA in situ) PMID:21267068
- Mafb: (TS23, RNA in situ) PMID:21267068
- Spred1: (TS20, RNA in situ) PMID:18270576; (TS27, RNA in situ) PMID:18270576; 1 more
- Adgrg1: (TS23, RNA in situ) PMID:21267068
- Sh3glb2: (TS23, RNA in situ) PMID:21267068
- Ctbp1: (TS21, RNA in situ) PMID:21856776
- Ly6h: (TS23, RNA in situ) PMID:21267068
- Dmtn: (TS23, RNA in situ) PMID:21267068
- Tmem130 (transmembrane protein 130): (TS23, RNA in situ) PMID:21267068
- Fam180a: (TS23, RNA in situ) PMID:21267068
- Tm9sf1: (TS28, immunohistochemistry) PMID:38719197
- Zscan26: (TS23, RNA in situ) PMID:21267068
- Ptn: (TS21, RNA in situ) PMID:30825522; (TS22, RNA in situ) PMID:30825522; 1 more
- Ago1: (TS23, RNA in situ) PMID:21267068
- Slc43a2: (TS23, RNA in situ) PMID:21267068
- Pcdh7: (TS23, RNA in situ) PMID:15905963
- Hsp90aa1: (TS20, RNA in situ) PMID:8974842; (TS22, RNA in situ) PMID:8974842; 5 more
- Urm1 (ubiquitin related modifier 1): (TS23, RNA in situ) PMID:21267068
- Gm3099: (TS23, RNA in situ) PMID:21267068
- Opn4: (TS26, knock-in reporter) PMID:21418557; (TS23, knock-in reporter) PMID:21418557; 3 more
- Pcdh9: (TS23, RNA in situ) PMID:15905963
- Ppip5k2: (TS23, RNA in situ) PMID:21267068
- Zfp280d: (TS23, RNA in situ) PMID:21267068
- Metrn: (TS23, RNA in situ) PMID:21267068
- Barhl2: (TS23, RNA in situ) PMID:21267068; (TS21, immunohistochemistry) PMID:14998930; 1 more
- Lrp4: (TS26, RNA in situ) PMID:30352686
- B4galnt1: (TS23, RNA in situ) PMID:21267068
- Panx1: (TS23, RNA in situ) PMID:21267068
- Ccnd2: (TS26, RNA in situ) PMID:12502747
- Zic1: (TS20, RNA in situ) PMID:31638440; (TS24, immunohistochemistry) PMID:13678579; 2 more
- D430041D05Rik: (TS24, RNA in situ) PMID:10568747
- E2f3: (TS26, RNA in situ) PMID:9376316; (TS23, RNA in situ) PMID:9376316; 1 more
- Sema3f: (TS22, RNA in situ) PMID:9875739
- Bmp4: (TS19, RNA in situ) PMID:9056639; (TS27, RNA in situ) PMID:11180952; 3 more
- Nell2: (TS23, RNA in situ) PMID:21267068
- Rere: (TS23, RNA in situ) PMID:21267068; (TS21, immunohistochemistry) PMID:33742727; 1 more
- Nob1: (TS23, RNA in situ) PMID:21267068
- Lhx2 (LIM homeobox protein 2): (TS20, RNA in situ) PMID:18270576; (TS20, RNA in situ) PMID:24148613; 9 more
- Pou3f1: (TS27, immunohistochemistry) PMID:15893976; (TS24, RNA in situ) PMID:15893976; 1 more
- Coro7: (TS23, RNA in situ) PMID:21267068
- Fgf9: (TS20, RNA in situ) PMID:18270576; (TS27, RNA in situ) PMID:18270576; 1 more
- Gns: (TS24, RNA in situ) PMID:20503373
- E2f5: (TS19, RNA in situ) PMID:9376316; (TS23, RNA in situ) PMID:9376316; 2 more
- Cabp4: (TS23, RNA in situ) PMID:21267068
- Elavl3: (TS20, immunohistochemistry) PMID:19544586; (TS22, immunohistochemistry) PMID:18816825
- Rxra: (TS27, RNA in situ) PMID:18270576; (TS24, RNA in situ) PMID:18270576; 2 more
- Mmp9: (TS23, RNA in situ) PMID:7493406
- Meis1: (TS23, RNA in situ) PMID:21267068
- Pitpnm1: (TS23, RNA in situ) PMID:21267068; (TS20, RNA in situ) PMID:9817915; 1 more
- Thsd7a: (TS23, RNA in situ) PMID:21267068
- Arg1: (TS25, RNA in situ) PMID:12049781; (TS23, RNA in situ) PMID:12049781
- Dkk3: (TS23, RNA in situ) PMID:21267068
- Tcte2: (TS23, RNA in situ) PMID:21267068
- Atp1a2: (TS23, RNA in situ) PMID:21267068
- Gpr153: (TS23, RNA in situ) PMID:21267068
- Rapgef5: (TS24, RNA in situ) PMID:31163262; (TS22, RNA in situ) PMID:31163262
- Gpc2: (TS23, RNA in situ) PMID:21267068
- Gng2: (TS23, RNA in situ) PMID:21267068
- Tfdp1: (TS22, RNA in situ) PMID:9376316; (TS19, RNA in situ) PMID:9376316; 1 more
- Fgfr1: (TS23, immunohistochemistry) PMID:12644244; (TS24, immunohistochemistry) PMID:12209838
- Trp53i11 (transformation related protein 53 inducible protein 11): (TS23, RNA in situ) PMID:21267068
- Reep1 (receptor accessory protein 1): (TS23, RNA in situ) PMID:21267068
- Ier5l: (TS23, RNA in situ) PMID:21267068
- Gnao1: (TS28, immunohistochemistry) PMID:30146259; (TS23, RNA in situ) PMID:21267068
- Racgap1: (TS27, RNA in situ) PMID:11180952; (TS26, RNA in situ) PMID:11180952; 1 more
- Frmpd2: (TS23, RNA in situ) PMID:21267068
- Ccnd3: (TS26, immunohistochemistry) PMID:16815098
- Spock1: (TS23, RNA in situ) PMID:21267068
- Myb: (TS20, RNA in situ) PMID:8570177; (TS23, RNA in situ) PMID:21267068; 1 more
- Kctd16: (TS23, RNA in situ) PMID:21267068
- Gpr173: (TS23, RNA in situ) PMID:21267068
- Tfap2c: (TS28, immunohistochemistry) PMID:22411557; (TS27, immunohistochemistry) PMID:22411557; 1 more
- Rbfox1: (TS23, RNA in situ) PMID:21267068
- Eya2: (TS19, RNA in situ) PMID:9006082; (TS22, RNA in situ) PMID:9006082; 1 more
- Atp6v1g1: (TS23, RNA in situ) PMID:21267068
- Camkk2: (TS23, RNA in situ) PMID:21267068
- Tagln3: (TS23, RNA in situ) PMID:21267068
- Fasn: (TS23, RNA in situ) PMID:21267068
- Calm1: (TS26, RNA in situ) PMID:11180952; (TS27, RNA in situ) PMID:11180952; 1 more
- Tuba3b: (TS23, RNA in situ) PMID:21267068
- Akt3: (TS23, RNA in situ) PMID:21267068
- Gtf2ird1: (TS23, immunohistochemistry) PMID:12971990
- Pgrmc1: (TS23, RNA in situ) PMID:21267068
- Tmsb10: (TS26, RNA in situ) PMID:11180952; (TS27, RNA in situ) PMID:11180952
- Hey2: (TS25, RNA in situ) PMID:10415358
- Nrcam: (TS24, immunohistochemistry) PMID:11329126
- Gli3: (TS24, RNA in situ) PMID:18270576; (TS27, RNA in situ) PMID:18270576; 1 more
- Nt5dc2: (TS23, RNA in situ) PMID:21267068
- Sgtb: (TS23, RNA in situ) PMID:21267068
- Olig2: (TS21, immunohistochemistry) PMID:16815098; (TS20, RNA in situ) PMID:24148613; 5 more
- Prox1: (TS24, immunohistochemistry) PMID:22411557; (TS28, immunohistochemistry) PMID:32994318
- Trim2: (TS23, RNA in situ) PMID:21267068
- Ccdc188: (TS23, RNA in situ) PMID:21267068
- Adam10: (TS23, RNA in situ) PMID:21267068; (TS28, immunohistochemistry) PMID:27224017
- Dennd6b: (TS23, RNA in situ) PMID:21267068
- Fry: (TS23, RNA in situ) PMID:21267068
- Rab6b: (TS23, RNA in situ) PMID:21267068
- Jag2: (TS25, RNA in situ) PMID:19191219; (TS22, RNA in situ) PMID:19191219; 2 more
- A230006K03Rik: (TS23, RNA in situ) PMID:21267068
- Wsb1: (TS23, RNA in situ) PMID:21267068
- Slit1 (slit guidance ligand 1): (TS25, RNA in situ) PMID:10433822
- Mpp1: (TS26, RNA in situ) PMID:17584769
- Dab1: (TS21, immunohistochemistry) PMID:39334940
- Mirlet7d: (TS19, RNA in situ) PMID:31653921; (TS21, RNA in situ) PMID:31653921; 2 more
- Lbx2: (TS21, RNA in situ) PMID:11386758
- Tfap2d: (TS21, RNA in situ) PMID:12711551
- Stx16: (TS23, RNA in situ) PMID:21267068
- Slc38a2: (TS23, RNA in situ) PMID:21267068
- Cab39: (TS23, RNA in situ) PMID:21267068
- Ndufa9: (TS23, RNA in situ) PMID:21267068
- Fzd5: (TS23, RNA in situ) PMID:18489003; (TS27, RNA in situ) PMID:18489003
- Mir129-1: (TS23, RNA in situ) PMID:21267068
- Prkar1b: (TS23, RNA in situ) PMID:21267068
- Nr2c1: (TS22, immunohistochemistry) PMID:26712358
- Hes1: (TS27, RNA in situ) PMID:8607991; (TS23, RNA in situ) PMID:21267068; 3 more
- B3galt2: (TS23, RNA in situ) PMID:21267068
- Dgkh: (TS23, RNA in situ) PMID:21267068
- Hsd17b7: (TS23, RNA in situ) PMID:21267068
- Ephb2 (Eph receptor B2): (TS21, immunohistochemistry) PMID:15240555; (TS24, immunohistochemistry) PMID:15240555
- Pim3: (TS25, RNA in situ) PMID:10713710
- Camk2b: (TS23, RNA in situ) PMID:21267068
- Gsk3b: (TS21, RNA in situ) PMID:21856776; (TS23, RNA in situ) PMID:21267068
- Cplx1 (complexin 1): (TS23, RNA in situ) PMID:21267068
- Tspan7: (TS23, RNA in situ) PMID:21267068
- Zfhx3: (TS23, RNA in situ) PMID:21267068
- Spc25: (TS20, RNA in situ) PMID:18270576; (TS24, RNA in situ) PMID:18270576; 1 more
- Gpc1: (TS23, RNA in situ) PMID:21267068
- Plcxd2 (phosphatidylinositol-specific phospholipase C, X domain containing 2): (TS23, RNA in situ) PMID:21267068
- Atp6v1d (ATPase, H+ transporting, lysosomal V1 subunit D): (TS23, RNA in situ) PMID:21267068
- Ptch1: (TS24, RNA in situ) PMID:18270576; (TS27, RNA in situ) PMID:18270576; 2 more
- Nrp2: (TS28, immunohistochemistry) PMID:21852397
- Zhx2: (TS25, immunohistochemistry) PMID:30146259; (TS22, immunohistochemistry) PMID:30146259; 2 more
- Gpc6: (TS21, RNA in situ) PMID:10480909
- Scrt1: (TS21, RNA in situ) PMID:11274425
- Pcdha7: (TS23, RNA in situ) PMID:21267068
- Robo1: (TS25, RNA in situ) PMID:10433822
- Psma1: (TS23, RNA in situ) PMID:21267068
- Ube2c: (TS27, RNA in situ) PMID:18270576; (TS24, RNA in situ) PMID:18270576; 1 more
- Bmpr2: (TS19, immunohistochemistry) PMID:12117821; (TS23, RNA in situ) PMID:21267068
- Rorb (RAR-related orphan receptor beta): (TS20, RNA in situ) PMID:28288836; (TS23, RNA in situ) PMID:21267068
- Rab6a: (TS23, RNA in situ) PMID:21267068
- Psme4: (TS23, RNA in situ) PMID:21267068
- Rgs4: (TS23, RNA in situ) PMID:21267068
- Wnk2 (WNK lysine deficient protein kinase 2): (TS23, RNA in situ) PMID:21267068
- Mir297-1: (TS23, RNA in situ) PMID:21267068
- Tm9sf2: (TS28, immunohistochemistry) PMID:38719197
- Flywch1 (FLYWCH-type zinc finger 1): (TS23, RNA in situ) PMID:21267068
- Mfhas1: (TS23, RNA in situ) PMID:21267068
- Stx7: (TS23, RNA in situ) PMID:21267068
- Ccnd1: (TS20, immunohistochemistry) PMID:23624311; (TS23, RNA in situ) PMID:21267068; 4 more
- Snap25: (TS23, RNA in situ) PMID:21267068
- Nefl: (TS22, RNA in situ) PMID:15496829; (TS23, RNA in situ) PMID:21267068; 2 more
- Calb1: (TS26, immunohistochemistry) PMID:16815098
- Mindy3: (TS23, RNA in situ) PMID:21267068
- Epb41l4a: (TS23, RNA in situ) PMID:21267068
- Igsf8: (TS23, RNA in situ) PMID:12595239
- Bicd2: (TS23, RNA in situ) PMID:21267068
- Rbpms2: (TS23, RNA in situ) PMID:21267068
- Pfkp: (TS23, RNA in situ) PMID:21267068
- Mki67: (TS22, immunohistochemistry) PMID:30146259; (TS22, immunohistochemistry) PMID:16815098; 8 more
- B3gat1: (TS20, immunohistochemistry) PMID:19576202
- Pip5k1c: (TS23, RNA in situ) PMID:21267068
- Gria4: (TS23, RNA in situ) PMID:21267068
- Uchl4: (TS23, RNA in situ) PMID:21267068
- Tpd52: (TS23, RNA in situ) PMID:21267068
- 2510009E07Rik: (TS23, RNA in situ) PMID:21267068
- Cxcr4: (TS23, RNA in situ) PMID:21267068; (TS20, RNA in situ) PMID:38095299
- Ptpn5: (TS23, RNA in situ) PMID:21267068
- Jag1: (TS20, RNA in situ) PMID:24148613
- Cdca7l: (TS23, RNA in situ) PMID:21267068
- Gas1: (TS17, RNA in situ) PMID:11456441
- Scube3: (TS21, knock-in reporter) PMID:20957652
- Sfrp2: (TS17, RNA in situ) PMID:17140559; (TS23, RNA in situ) PMID:9739103; 4 more
- Parp8: (TS23, RNA in situ) PMID:21267068
- P2rx3: (TS22, immunohistochemistry) PMID:12351197
- Fgf15: (TS24, RNA in situ) PMID:11180952; (TS24, RNA in situ) PMID:18270576; 6 more
- Hras: (TS23, RNA in situ) PMID:21267068
- Pcdh19: (TS23, RNA in situ) PMID:16682261
- Mapk8ip2: (TS23, RNA in situ) PMID:21267068
- Slc17a6: (TS23, RNA in situ) PMID:21267068
- Col4a1: (TS20, immunohistochemistry) PMID:7678834
- Nexmif: (TS23, RNA in situ) PMID:21267068
- Arhgap12: (TS23, RNA in situ) PMID:21267068
- Stmn2: (TS23, RNA in situ) PMID:21267068
- Nr2c2: (TS24, RNA in situ) PMID:9006963; (TS18, RNA in situ) PMID:9694834
- Tgfbr1: (TS22, immunohistochemistry) PMID:7641785; (TS23, immunohistochemistry) PMID:7641785
- Dkk1: (TS20, RNA in situ) PMID:16730481
- Zfp57: (TS23, RNA in situ) PMID:21267068
- Foxn4: (TS23, RNA in situ) PMID:21267068
- Cdc20: (TS20, RNA in situ) PMID:18270576; (TS24, RNA in situ) PMID:18270576; 1 more
- Notch1: (TS20, RNA in situ) PMID:24148613; (TS22, immunohistochemistry) PMID:17685488; 4 more
- Otx1: (TS24, RNA in situ) PMID:11493524; (TS23, RNA in situ) PMID:21267068; 2 more
- Mir297a-3: (TS23, RNA in situ) PMID:21267068
- Cyfip2: (TS23, RNA in situ) PMID:21267068
- Ggt7: (TS23, RNA in situ) PMID:21267068
- Celf3: (TS23, RNA in situ) PMID:21267068
- Bbs9: (TS23, RNA in situ) PMID:21267068
- Ncam1: (TS21, immunohistochemistry) PMID:8071656; (TS23, RNA in situ) PMID:21267068
- Atp6v1b2: (TS23, RNA in situ) PMID:21267068
- Slc22a4: (TS23, RNA in situ) PMID:21267068
- Shh: (TS27, immunohistochemistry) PMID:18417110; (TS22, RNA in situ) PMID:11572986; 4 more
- Evx2 (even-skipped homeobox 2): (TS23, RNA in situ) PMID:21267068
- Bmal1: (TS23, RNA in situ) PMID:21267068
- Rxrg (retinoid X receptor gamma): (TS22, RNA in situ) PMID:9682978
- Emg1: (TS23, RNA in situ) PMID:20858271
- Kcnh7 (potassium voltage-gated channel, subfamily H (eag-related), member 7): (TS28, RNase protection) PMID:14643686
- Moap1 (modulator of apoptosis 1): (TS23, RNA in situ) PMID:21267068
- Alk: (TS24, immunohistochemistry) PMID:16458083; (TS23, immunohistochemistry) PMID:16458083
- Trim36: (TS23, RNA in situ) PMID:21267068
- Tfap2a: (TS26, knock-in reporter) PMID:22411557; (TS24, immunohistochemistry) PMID:22411557; 1 more
- Prdm1: (TS20, RNA in situ) PMID:28288836
- Cdca4: (TS23, RNA in situ) PMID:16546331
- Brap: (TS23, RNA in situ) PMID:21267068
- Apaf1: (TS20, knock-in reporter) PMID:9753320; (TS17, knock-in reporter) PMID:9753320
- Zfyve27: (TS23, RNA in situ) PMID:21267068
- Sucnr1: (TS22, immunohistochemistry) PMID:29771909
- Hspd1: (TS21, RNA in situ) PMID:8974842; (TS22, RNA in situ) PMID:8974842; 2 more
- Atoh7 (atonal bHLH transcription factor 7): (TS20, knock-in reporter) PMID:32741043; (TS20, RNA in situ) PMID:20394734; 8 more
- Ica1: (TS23, RNA in situ) PMID:21267068
- Gli2: (TS23, RNA in situ) PMID:12385751
- Ctnna2: (TS23, RNA in situ) PMID:21267068
- Arl4c: (TS23, RNA in situ) PMID:21267068
- Gja5: (TS21, immunohistochemistry) PMID:39334940; (TS23, immunohistochemistry) PMID:39334940
- Ppm1l: (TS19, knock-in reporter) PMID:27680501; (TS23, RNA in situ) PMID:21267068
- Slc16a1: (TS20, immunohistochemistry) PMID:15037112; (TS27, immunohistochemistry) PMID:15037112; 1 more
- Ptprz1: (TS26, immunohistochemistry) PMID:22691363; (TS21, immunohistochemistry) PMID:22691363; 2 more
- Oxgr1: (TS22, immunohistochemistry) PMID:29771909
- Zwint: (TS23, RNA in situ) PMID:21267068
- Lgi1: (TS23, RNA in situ) PMID:21267068
- Mir485: (TS23, RNA in situ) PMID:21267068
- Strbp: (TS23, RNA in situ) PMID:21267068
- Sarm1: (TS23, RNA in situ) PMID:21267068
- Arid5a (AT-rich interaction domain 5A): (TS23, RNA in situ) PMID:21267068
- Zbtb16: (TS20, RNA in situ) PMID:7623123
- 9330169B04Rik (RIKEN cDNA 9330169B04 gene): (TS23, RNA in situ) PMID:21267068
- Cnmd: (TS21, RNA in situ) PMID:10213081
- Snurf: (TS23, RNA in situ) PMID:21267068
- Map2: (TS23, RNA in situ) PMID:21267068
- Yap1: (TS20, immunohistochemistry) PMID:30862798; (TS23, immunohistochemistry) PMID:27616714; 1 more
- Insm1 (insulinoma-associated 1): (TS22, RNA in situ) PMID:18205207; (TS23, RNA in situ) PMID:21267068; 1 more
- Klhdc2: (TS23, RNA in situ) PMID:21267068
- Aldh1a3: (TS24, RNA in situ) PMID:11744377; (TS23, RNA in situ) PMID:11013254; 4 more
- Atp8a2: (TS23, RNA in situ) PMID:21267068
- Spag5: (TS28, RNA in situ) PMID:23351521; (TS24, RNA in situ) PMID:23351521; 1 more
- Zfp870: (TS23, RNA in situ) PMID:21267068
- Mir665: (TS23, RNA in situ) PMID:21267068
- Daam2: (TS22, RNA in situ) PMID:15464228
- Sod1 (superoxide dismutase 1, soluble): (TS25, RNA in situ) PMID:17786570
- Atp8a1: (TS23, RNA in situ) PMID:21267068
- Lztr1: (TS23, RNA in situ) PMID:21267068
- Mc1r: (TS25, RNA in situ) PMID:29316344
- Uqcc1: (TS24, RNA in situ) PMID:11118897
- Kndc1: (TS25, RNA in situ) PMID:16099729
- Mycn: (TS23, RNA in situ) PMID:21267068; (TS24, RNA in situ) PMID:2031852
- Sox12: (TS23, RNA in situ) PMID:21267068
- Frat1: (TS25, knock-in reporter) PMID:10534617
- Gjc1: (TS23, immunohistochemistry) PMID:39334940; (TS21, immunohistochemistry) PMID:39334940
- Kcnh2 (potassium voltage-gated channel, subfamily H (eag-related), member 2): (TS28, RNase protection) PMID:14643686
- Tgif2: (TS23, RNA in situ) PMID:21267068
- Fnbp1l (formin binding protein 1-like): (TS23, RNA in situ) PMID:21267068
- Cds2 (CDP-diacylglycerol synthase 2): (TS25, RNA in situ) PMID:9889000
- Cacng4: (TS23, RNA in situ) PMID:21267068
- Wdr47: (TS23, RNA in situ) PMID:21267068
- Pcna (proliferating cell nuclear antigen): (TS20, immunohistochemistry) PMID:40521682; (TS24, immunohistochemistry) PMID:40521682; 2 more
- Irx6: (TS21, knock-in reporter) PMID:23172916
- Dcps: (TS23, RNA in situ) PMID:21267068
- Enox1: (TS23, RNA in situ) PMID:21267068
- Tbr1: (TS22, knock-in reporter) PMID:30995485
- Kctd8: (TS23, RNA in situ) PMID:21267068
- Gstm5: (TS23, RNA in situ) PMID:21267068
- Mmd: (TS23, RNA in situ) PMID:21267068
- Zic3: (TS20, RNA in situ) PMID:31638440
- Cacna1d: (TS20, RNA in situ) PMID:19959638; (TS22, RNA in situ) PMID:19959638
- Slc4a8: (TS23, RNA in situ) PMID:21267068
- Rax: (TS20, RNA in situ) PMID:24148613; (TS21, RNA in situ) PMID:16765103; 5 more
- Pou3f2: (TS27, immunohistochemistry) PMID:15893976; (TS25, RNA in situ) PMID:15893976; 2 more
- Sptan1 (spectrin alpha, non-erythrocytic 1): (TS23, RNA in situ) PMID:21267068
- Hipk2: (TS24, RNA in situ) PMID:11798164
- Syt5: (TS23, RNA in situ) PMID:21267068

Identifier: EMAPA:18590
Parent terms: part of retina
Child terms with annotated genes: neural retinal epithelium (502); retina layer (1612)
